Oreochromis mossambicus: curated Gene Ontology annotations
Source: UniProt-GOA
Evidence codes: EXP inferred from experiment; IMP mutant phenotype; ISS sequence or structural similarity

Golgi apparatus (cellular component, GO:0005794)
- atp1a3 (Sodium/potassium-transporting ATPase subunit alpha-3): located in, ISS

actin cytoskeleton (cellular component, GO:0015629)
- actb (Actin, cytoplasmic 1): located in, ISS

apical plasma membrane (cellular component, GO:0016324)
- V-ATPaseA (H(+)-transporting two-sector ATPase): located in, ISS

cytoplasm (cellular component, GO:0005737)
- rpl18 (Large ribosomal subunit protein eL18): located in, ISS

cytoskeleton (cellular component, GO:0005856)
- actb: located in, ISS

cytosolic large ribosomal subunit (cellular component, GO:0022625)
- rpl18: part of, ISS

dense body (cellular component, GO:0097433)
- actb: located in, ISS

endoplasmic reticulum (cellular component, GO:0005783)
- atp1a3: located in, ISS

extracellular region (cellular component, GO:0005576)
- gdf-8 (Growth/differentiation factor 8): located in, EXP PMID:11250920
- dnase1 (Deoxyribonuclease-1): located in, ISS

focal adhesion (cellular component, GO:0005925)
- actb: located in, ISS

membrane (cellular component, GO:0016020)
- atp1a1 (Sodium/potassium-transporting ATPase subunit alpha-1): located in, ISS

nuclear envelope (cellular component, GO:0005635)
- dnase1: located in, ISS

nucleus (cellular component, GO:0005634)
- actb: located in, ISS

plasma membrane (cellular component, GO:0005886)
- actb: located in, ISS
- atp1a1: located in, ISS
- atp1a3: located in, ISS

rough endoplasmic reticulum (cellular component, GO:0005791)
- rpl18: located in, ISS

synapse (cellular component, GO:0045202)
- atp1a3: located in, ISS

zymogen granule (cellular component, GO:0042588)
- dnase1: located in, ISS

DNA catabolic process (biological process, GO:0006308)
- dnase1: involved in, ISS PMID:29191910

cGMP biosynthetic process (biological process, GO:0006182)
- nppa (Natriuretic peptides A): acts upstream of, ISS
- nppb (Brain natriuretic peptide): acts upstream of, ISS

cytoplasmic translation (biological process, GO:0002181)
- rpl18: involved in, ISS

neutrophil activation involved in immune response (biological process, GO:0002283)
- dnase1: involved in, ISS PMID:29191910

receptor guanylyl cyclase signaling pathway (biological process, GO:0007168)
- nppa: involved in, ISS
- nppb: involved in, ISS

regulation of acute inflammatory response (biological process, GO:0002673)
- dnase1: involved in, ISS PMID:29191910

regulation of neutrophil mediated cytotoxicity (biological process, GO:0070948)
- dnase1: involved in, ISS PMID:29191910

ATP hydrolysis activity (molecular function, GO:0016887)
- actb: enables, ISS
- acta1 (Actin, alpha skeletal muscle): enables, ISS

P-type sodium:potassium-exchanging transporter activity (molecular function, GO:0005391)
- atp1a3: enables, ISS

deoxyribonuclease I activity (molecular function, GO:0004530)
- dnase1: enables, EXP PMID:9395327

growth hormone receptor binding (molecular function, GO:0005131)
- gh (Somatotropin): enables, IMP PMID:9475405
- tigH (Somatotropin): enables, IMP PMID:9475405
